Organism: Mus musculus (genes given as human orthologs)
Source: Harmonizome dataset MPO Gene-Phenotype Associations
Set type: phenotype
Association: gene-phenotype associations from phenotyping studies of knockout mice
Measurement: association by various assays depending on phenotype

Genes (48):
- CIROZ (ciliated left-right organizer protein containing ZP-N domains)
- PKD1L1 (polycystin 1 like 1, transient receptor potential channel interacting)
- FOXP4 (forkhead box P4)
- ATMIN (ATM interactor)
- PDLIM3 (PDZ and LIM domain 3)
- DNAI1 (dynein axonemal intermediate chain 1)
- SOS1 (SOS Ras/Rac guanine nucleotide exchange factor 1)
- MEGF8 (multiple EGF like domains 8)
- ODAD3 (outer dynein arm docking complex subunit 3)
- ODAD2 (outer dynein arm docking complex subunit 2)
- PITX2 (paired like homeodomain 2)
- MKS1 (MKS transition zone complex subunit 1)
- PCSK5 (proprotein convertase subtilisin/kexin type 5)
- MAB21L2 (mab-21 like 2)
- DNAH5 (dynein axonemal heavy chain 5)
- TLL1 (tolloid like 1)
- CC2D2A (coiled-coil and C2 domain containing 2A)
- CCDC39 (coiled-coil domain 39 molecular ruler complex subunit)
- RPGRIP1L (RPGRIP1 like)
- BICC1 (BicC family RNA binding protein 1)
- CFC1 (cryptic, EGF-CFC family member 1)
- ANKS6 (ankyrin repeat and sterile alpha motif domain containing 6)
- NODAL (nodal growth differentiation factor)
- FOXJ1 (forkhead box J1)
- INVS (inversin)
- DNAAF3 (dynein axonemal assembly factor 3)
- LEFTY1 (left-right determination factor 1)
- RFX3 (regulatory factor X3)
- HOXB4 (homeobox B4)
- ACVR2B (activin A receptor type 2B)
- KIF7 (kinesin family member 7)
- B9D1 (B9 domain containing 1)
- GDF1 (growth differentiation factor 1)
- VCL (vinculin)
- DRC1 (dynein regulatory complex subunit 1)
- DNAAF2 (dynein axonemal assembly factor 2)
- FGF10 (fibroblast growth factor 10)
- BMP2 (bone morphogenetic protein 2)
- PKD2 (polycystin 2, transient receptor potential cation channel)
- TBC1D32 (TBC1 domain family member 32)
- MGRN1 (mahogunin ring finger 1)
- DAW1 (dynein assembly factor with WD repeats 1)
- PCSK6 (proprotein convertase subtilisin/kexin type 6)
- ZIC3 (Zic family zinc finger 3)
- DNAH11 (dynein axonemal heavy chain 11)
- LEFTY2 (left-right determination factor 2)
- CITED2 (Cbp/p300 interacting transactivator with ED-rich tail 2)
- DNAAF4 (dynein axonemal assembly factor 4)

Gene list: abnormal heart position or orientation
the heart is displaced from the normal left-sided position and/or orientation (Mammalian Phenotype Ontology, MP_0006065)
Link: http://www.informatics.jax.org/searches/Phat.cgi?id=MP:0006065
